Organism: Candida albicans SC5314
Source: Gene Ontology annotations
Aspect: biological process
Evidence codes: IEA electronic annotation

Genes annotated directly (1):
- PIF1 (DNA helicase): acts upstream of or within, IEA

GO term: removal of RNA primer involved in mitotic DNA replication
Any DNA replication, removal of RNA primer that is involved in mitotic cell cycle DNA replication.
Identifier: GO:1903469
Synonyms: DNA replication, removal of RNA primer involved in DNA replication involved in S phase involved in mitotic cell cycle; DNA replication, removal of RNA primer involved in DNA replication involved in S-phase involved in mitotic cell cycle; DNA replication, removal of RNA primer involved in mitotic nuclear cell cycle DNA replication; Okazaki initiator RNA removal involved in DNA replication involved in S phase involved in mitotic cell cycle; Okazaki initiator RNA removal involved in DNA replication involved in S-phase involved in mitotic cell cycle; Okazaki initiator RNA removal involved in mitotic cell cycle DNA replication
Parent terms: is a DNA replication, removal of RNA primer; is a mitotic cell cycle process; part of mitotic DNA replication
